# NADP binding

Organism: Homo sapiens
Source: miEAA, miRPathDB GO Molecular function mature

microRNAs (2):
hsa-miR-4711-3p, hsa-miR-6740-3p
